SJ000114740
Homo sapiens, DGIdb

Targets (5):
- HTT (huntingtin): DTC
- NPSR1 (neuropeptide S receptor 1): DTC
- EYA2 (EYA transcriptional coactivator and phosphatase 2): DTC
- GMNN (geminin DNA replication inhibitor): DTC
- KDM4A (lysine demethylase 4A): DTC
